# perichondral bone morphogenesis (GO:0061974)

Organism: Mus musculus
Source: miEAA, GO Annotations indirect mature

microRNAs (1):
- mmu-miR-15a-5p
